# neuron spine (GO:0044309)

Organism: Mus musculus
Source: miEAA, GO Annotations indirect mature

microRNAs (32):
mmu-miR-24-3p, mmu-miR-26a-5p, mmu-miR-344e-3p, mmu-miR-374b-5p, mmu-miR-362-5p, mmu-miR-758-3p, mmu-miR-539-5p, mmu-miR-876-5p, mmu-miR-1897-5p, mmu-miR-324-3p, mmu-let-7b-5p, mmu-miR-15a-5p, mmu-miR-190a-5p, mmu-miR-743b-3p, mmu-miR-340-5p, mmu-miR-3572-3p, mmu-miR-124-3p, mmu-miR-706, mmu-miR-136-5p, mmu-miR-129-5p, mmu-miR-149-5p, mmu-miR-451a, mmu-miR-223-3p, mmu-miR-344d-3p, mmu-miR-369-3p,
mmu-miR-743a-3p, mmu-miR-327, mmu-miR-199a-3p, mmu-miR-410-3p, mmu-miR-34b-5p, mmu-miR-7b-5p, mmu-miR-9-5p
